NKX2-6 (Homo sapiens): relations recorded in curated interaction databases

NKX2-6 interacts with RPS9 (IntAct/BioGRID) [PMID 30021884].